GO term: response to dehydroepiandrosterone
Species: Mus musculus
Database: Gene Ontology annotations
Description: Any process that results in a change in state or activity of a cell or an organism (in terms of movement, secretion, enzyme production, gene expression, etc.) as a result of a dehydroepiandrosterone stimulus.
Identifier: GO:1903494
Parent terms: is a response to lipid; is a response to alcohol; is a response to ketone
Child terms with annotated genes: cellular response to dehydroepiandrosterone (1)
Aspect: biological process
Evidence codes: IBA biological aspect of ancestor; IEA electronic annotation

Genes annotated directly (2):
- Creb1 (cAMP responsive element binding protein 1): involved in, IEA
- Csn1s1 (casein alpha s1): involved in, IBA

Further genes annotated to more specific terms (1):
- Ucp1 (uncoupling protein 1 (mitochondrial, proton carrier))
